microRNA set: hsa03450 Non homologous end joining
Species: Homo sapiens
Database: miEAA, miRWalk Pathways mature

microRNAs (34):
- hsa-let-7b-5p
- hsa-miR-1-3p
- hsa-miR-100-5p
- hsa-miR-101-5p
- hsa-miR-1229-3p
- hsa-miR-128-3p
- hsa-miR-132-3p
- hsa-miR-16-5p
- hsa-miR-181b-5p
- hsa-miR-183-5p
- hsa-miR-192-5p
- hsa-miR-193b-3p
- hsa-miR-210-3p
- hsa-miR-215-5p
- hsa-miR-221-3p
- hsa-miR-24-3p
- hsa-miR-26b-5p
- hsa-miR-30a-5p
- hsa-miR-324-3p
- hsa-miR-326
- hsa-miR-331-3p
- hsa-miR-335-5p
- hsa-miR-34a-5p
- hsa-miR-373-3p
- hsa-miR-375-3p
- hsa-miR-423-3p
- hsa-miR-484
- hsa-miR-505-3p
- hsa-miR-615-3p
- hsa-miR-671-5p
- hsa-miR-7-5p
- hsa-miR-766-3p
- hsa-miR-877-3p
- hsa-miR-941
